microRNA set: Calm2
Species: Rattus norvegicus
Database: miEAA, miRTarBase mature

microRNAs (1):
rno-miR-1-3p
